Disease: FETAL AKINESIA, RESPIRATORY INSUFFICIENCY, MICROCEPHALY, POLYMICROGYRIA, AND DYSMORPHIC FACIES
Species: Homo sapiens
Database: Rat Genome Database disease ontology annotations
Description: This is an autosomal recessive syndrome characterized by hypotonia in utero resulting in fetal akinesia with generalized joint contractures and arthrogryposis at birth. Affected newborns have severe respiratory insufficiency and significant dysmorphic facial features.
Identifier: DOID:9001804
Synonyms: FARIMPD
Parent terms: is a polymicrogyria; is a microcephaly; is a respiratory failure; is a movement disease; is a Facies
Evidence codes: IAGP association of genotype and phenotype

Genes annotated directly (1):
- ATP1A2 (ATPase Na+/K+ transporting subunit alpha 2): IAGP from ClinVar; IAGP from OMIM; IAGP from ClinVar PMID:15159495; 3 more
